Organism: Homo sapiens
Source: Enrichr library ARCHS4 Cell-lines
Set type: genes most highly and specifically expressed in a cell line or tissue across uniformly processed public RNA-seq samples
Resource: http://amp.pharm.mssm.edu/archs4

Genes (2394):
H2BC18, GPR22, NDUFB1P1, POLA1, SNRPGP18, SUCLG2P4, CCDC150, ACP4, ADCY10P1, S100G, SLC9A9, TXLNB, ZNF233, STXBP5L, THAP12P9, LCP2, HMGN2P17, NEPNP, PCDHGC4, SUMO2P14, CASQ2, ELL2P1, OR2B7P, PCDH12, SNTG1,
ZNF256, XCL1, TAS2R13, FAM111B, MTND1P3, GRAMD4P7, ZNF91, ZIK1, BTBD18, LRGUK, RGPD1, ZNF826P, RPL39P6, REST, PTP4A2P2, HMGB3P4, SSBP2, ZNF878, TBC1D10C, MTRNR2L1, SNX18P4, PDE6A, DNTT, H2BC12L, MGAT4C,
PRB4, HS3ST2, H3C7, P2RY13, PTPRCAP, RPSAP21, MYL11, DDX11L9, H2AC17, PIP5K1P1, FBXW7, KCNAB1, IZUMO2, STK17B, NLRP14, RPS4XP9, GRIN3A, ZMAT1, H1-3, N4BP2L2, OR2B8, GNRHR2, UBE3A, HMGB1P14, CDC42EP3P1,
MRPS31P4, DPP6, OSTCP6, ZNF253, SUMO1P3, RASGRP2, N4BP2L1, HRNR, FFAR4, HMGB3P10, NEMP2, RYR3, TPP2, BNIP3P16, TPST2P1, TATDN1P1, BNIP3P40, BRD7P4, SSXP10, TERB1, CYFIP2, MRPS6P2, MTND4P15, RRAGD, ZNF713,
NIN, ABITRAMP1, PSTPIP1, P2RY14, DDX43P1, SSH2, HMGB3P30, DOCK10, RAPGEF6, RHOT1P2, LILRB4, HACD4, ATP10B, SCN7A, ZNF273, VWC2L, ZNF101P2, RPL12P29, CYCSP55, RPL26P31, H2AC4, OR52B6, APOBEC2, VN1R83P, KCNG4,
PRR4, FABP5P7, CBX3P3, HIGD1AP8, SPDYA, H2BC6, MKRN5P, PRKG2, GABRR2, TTC24, VSTM5, JAKMIP2, AFG2A, CCDC88A, VHLL, CCT4P2, RPL23AP51, COQ10BP2, HERC5, NDUFB4P11, MINAR1, CX3CR1, HNRNPA1P5, PDK3, FBXO43,
ERBB4, CEP128, RASGRP1, RIMS1, DCLRE1C, PTBP2, SNX19P2, FAM90A11, YBX1P3, ZNF572, ACTBP6, OR2X1P, CSMD3, GXYLT1P3, TAS2R9, PTTG1P1, LRRC63, RGPD5, HIGD1AP18, FAM90A20, ZNF665, ZNF681, IL10RA, ZNF157, ESYT3,
MRPS10P1, TNFRSF4, CBX5, MCPH1, CDK6, LIPI, HSPE1P7, CLEC1B, MTND4P32, VIPR2, IGHVII-40-1, RPL5P9, ANKRD30B, OR7E100P, CFTR, CLCN3P1, DDX17, FGF7, OR7E128P, STPG2, PPIHP1, APLF, OR1Q1, LRCH1, BACH2,
C1GALT1P1, AVPR2, NRDE2, SLC10A1, TMX3, GVQW1, MAP10, PHB1P6, N4BP2, CERKL, CD93, EEF1A1P16, LIN28AP1, SLC14A1, DDX18P1, UBL5P2, COPS8P3, ZNF808, FAM221A, GTF3AP2, PTPN22, YPEL1, TOP2A, HNRNPDLP4, SH2D3C,
MKRN3, POU5F1P5, PTCHD1, RNF152P1, YWHABP2, RPL17P25, TVP23CP2, RPL29P24, HMGN2P30, IMMP1LP1, ZNF148, H2BP6, ZNF723, PTMAP3, CNTNAP5, RIMBP2, OR7E41P, RBM44, TRPC7, HMGN1P10, EPPIN, PIWIL1, IGHM, ZC3H12B, INMT,
BEND5, ADAM20, EPC1, RIMKLBP1, ZNF460, LDLRAD4, BARD1, HOOK3, ZNF490, CYSLTR1, MEFV, GNG2, MUC21, DENND1B, SUMO4, OR1H1P, CCDC171, LRRTM3, RBMX2P3, PCDHGB8P, SLC25A2, BMS1P17, ASB14, IGHV3-37, NLRC3,
SLC25A39P1, RPL21P121, IGHV3-35, CCDC102B, PLEKHG1, ATP6AP1L, ANKRD36C, RMND5A, CNTRL, GLRA2, TAS2R43, NDST3, ARHGAP9, ZNF383, H2AC20, CEACAM22P, LRTM3, RORB, ADAMTS17, VN1R81P, GCNT1P1, PCDHGA7, MTND5P26, UBASH3A, ACAP1,
MYOM2, LPAL2, BTF3L4P4, TTC29, CBX1P1, TUBB8P1, AIG1P1, TRIM9, DEFB108B, CENPK, RPL12P9, VWFP1, BTLA, SEPTIN7P3, MPEG1, ZNF675, MRPS33P2, IRAK1BP1, TBC1D8B, SETP3, RPL5P16, ZNF519, TCAM1P, OR1K1, LRRC34,
ASPM, CHRNG, CAB39P1, RPEP4, KNTC1, ZMAT5, PMP2, RWDD4P1, GPR19, ZNF439, PABPC1P7, VCPIP1, PPP1R16B, SYTL3, ZNF43, HPGDS, ANGPTL3, LLPHP2, GPR155, RAD21, SNX6P1, GLP1R, IRF8, CEP350, MS4A15,
SLC25A1P3, CDC42P1, LCT, ADAMTS18, BNIP3P27, CHD1, KDM5A, H3C2, CEP162, KARS1P1, ZNF714, SEPHS1P1, AKAP5, CD1A, ANKRD20A7P, KIF3A, ATM, RPS23P8, MYL6P4, KLRC1, GRAP, CASP8AP2, ZNF418, DBIL5P2, ARAP2,
IL2RG, ADH1A, IGHV3-42, DCK, GIMAP2, FREM3, RPS3AP49, HMGB3P21, JAML, PELI2, RPS16P5, ZNF606, RBPJL, CLDN20, KCNA3, H4C2, CELF2, KCNJ1, TM4SF20, NXF5, RBMXL2, CLK3P2, NPAP1, ZNF680, FIGNL1,
RPS4XP10, HMGB1P19, ZNF37BP, CPAP, HERC1, BEST3, PCNPP5, PTP4A1P2, GPR171, USP17L1, TXNRD3, ITGAL, TSHR, MYO9A, CHRNA3, SNTG2, ZNF660, RPS2P41, RPL7AP66, AGGF1P2, HSF2BP, LRRD1, OR9Q1, FYB1, TRBV7-3,
PSD2, FTH1P25, ZNF736P9Y, MAB21L3, CRX, EEF1DP4, BNIP3P15, TOPBP1, IKZF3, ODAD2, HSPA8P19, GRM1, RD3L, ANKRD36BP2, SUB1P2, PSMC1P5, NXPE2, OR7E115P, NME9, VN1R2, KATNBL1P3, OR2T32P, RIC3, H3C1, VN1R108P,
E2F6P3, PRR27, BNIP3P39, RPL23AP62, FLG, DUXAP7, ZFP14, HOMER2P1, ZNF292, BOLA2P3, MKI67, ANKRD31, KRT18P31, POLR2KP1, PLAG1, PYHIN1, SCAI, LAP3P1, SHCBP1L, OR2L6P, MYO7B, ARHGAP15, OR52T1P, ENPP7P9, ZNF835,
NTAN1P2, IMPA1P1, RHOQP1, ROPN1, MME, RUNX3, CRACR2A, TMPO, OR13D1, LDHAL6EP, C8orf34, SSTR3, MZB1, NSD2, KBTBD12, INGX, PZP2P, EPB41L4A, RIMBP3, MX2, THOC1, ZNF788P, SETBP1, RPSAP71, ZNF559-ZNF177,
FNBP1, PCBP3, RPS5P2, WT1, RPL23AP35, GLYATL1, SLC12A1, HYDIN, PPIAL4E, CSMD1, RAB3IP, RAB37, ZNF610, SIDT1, PLGLB2, KRT18P40, IPO5P1, MAL, ROCK1P1, ZNF549, SLA, HLA-Z, CUBN, H3C11, OR2L9P,
SLC18A1, ALG3P1, RPS17P13, OPALIN, DGKA, SAMM50P1, ILDR2, RPL7P57, ZNF66, TSHB, POM121L6P, HMGN2P5, ZNF876P, KCNK12, LRRC37A6P, MTCO2P19, HMBOX1, RPS3P2, RPL26P35, RNF212B, MS4A10, P2RY10, ZNF518A, DPY19L2P1, SEPTIN14P12,
ZNF287, TAS2R30, MARK3P1, OR1B1, HELZ, CEP97, NOPCHAP1, RPS3AP14, EEF1A1P32, ATG3P1, RAC1P3, RPL9P16, MTRNR2L12, SFR1P1, RPL23AP72, REV3L, ZNF415, DDX10P1, MC4R, RPL7P46, C7orf57, SLC68A2P, HACE1, ZNF141, PDZD9,
CYCSP28, HELLS, SCN3A, SP4, LRRC10, EMBP1, ATP5MKP1, RFX4, SMG1P3, TOPORSLP, IGHV3-29, SEPTIN1, MTCO1P27, USP17L17, SNX18P9, MIER1, DNM1P46, ARID2, ZNF286B, HNRNPA1P37, LRIT3, RPEP3, SNRPCP9, ASTE1, SLC6A2,
IL7R, PRPS1P2, PRKCQ, H3C4, GPR82, CCR4, TMEM71, OR2L5, UQCRBP1, HNRNPA1P76, OR4A14P, LCP1, KANK4, CD226, LCORL, LRRC9, RNF222, RGPD2, ETF1P2, RPL7P23, RSL24D1P8, P2RY8, CAV3, NAE1, ERLEC1P1,
MEGF11, RPL26P9, COL6A6, SULT1B1, SASH3, DACT3, OR55B1P, RGPD3, ZNF678, ZGRF1, VN1R5, IGHV4-39, PNPT1P1, MSL2, SALL3, STOX1, CNOT2, TYRO3P, BNIP3P25, GUSBP3, TRBV30, PIK3R5, COX6CP1, ZNF20, UCP3,
ZNF72BP, MIB1, GAPDHP42, FMN1, ZNF736, OR4F13P, NSFP1, AMPH, ITGB2, CA6, IGSF6, DNA2, SRRM1P3, POMC, PLEKHD1, KLF3P1, GAPDHP52, TAS2R46, PRKDC, CRISPLD1, EEF1A1P7, ITM2A, HSPE1P27, SYT2, ULK4P1,
INPP5D, RAD51B, ZNF534, VENTX, IGHV3-36, CHMP4BP1, ELF1, KLRA1P, NTRK3, ZNF235, NUP50, PTEN, USP17L11, DCLRE1CP1, SHLD2P2, BRCC3P1, ABT1P1, FAM185BP, USP17L2, TIGD4, KANSL1L, TRGV1, FGD3, EEF1B2P3, NXPE1,
RBM22P4, CARD8, DUTP2, SNRPEP9, LAMTOR3P2, GPR157, CRYGN, ZNF443, DNAI4, SPINK9, RPS15AP10, NONOP2, FANCM, PTPRN2, HIGD1AP16, GLT1D1, KRT18P39, ZNF782, INTU, KCNJ5, SRP9P1, NKD2, RPL31P47, RPSAP74, RRN3P2,
RPL13P4, KCNA6, ECM2, BCAS2P2, ASTN2, EVI2A, RPL12P1, NDUFA8P1, MARK2P4, UBQLN3, CUZD1, NPPC, COL10A1, PATE4, HMGN1P8, SLC2A3P1, FNBP1P1, TMPRSS11D, HSPE1P25, DRP2, PSMB9, TPT1P10, SLC16A7, RPL36AP48, PRKCH,
FAF2P1, BCL9P1, RORC, RGPD4, SAMD9L, CIAPIN1P, SACS, HTN1, ATP13A5, ADCY2, C1QTNF7, ZBTB44, SLC10A5P1, CATSPERD, ATP8A2P2, HNRNPA3P15, WFDC11, MYO18B, NUDT19P4, AFF2, ZNF136, HTR1DP1, MACF1, TRARG1, MAP1A,
ZNF135, PXDNL, STX8P1, APOBEC3G, CCDC15, CCNE2, FRYL, ZNF280D, MTCO3P29, KRT18P52, MAPK9, ZNF790, IGLL1, PRDX3P1, TMEM170B, H2BC14, MYO1G, ST3GAL5, CNTF, ADAMTSL3, RPS7P15, CDH12P2, CDC42P6, INTS6, EXD1,
ZNF470, ENPP7P1, INSL6, PLEKHG4B, IRGM, GRK3, ZNF90, METTL21AP1, BTF3P6, CRYBA1, GMCL1P2, BNIP3P8, LRRFIP1P1, OR13C3, P2RX7, ESR2, ATP6V1G1P6, SENP7, PCDHGA6, GLYATL1B, ZNF254, NIFKP9, CEP295NL, RPL7P49, GLRA1,
GXYLT1P6, ZDHHC2, SCN11A, PARVG, SLC35G5, UHRF2P1, TAS2R10, ABCC9, KLRB1, ZNF85, PCDHGA11, PTGR3, PAPOLG, H2BC13, L1TD1, PXYLP1, MCFD2P1, COX6CP12, TRBV5-4, CD200R1, RPSAP6, KLHL4, H2BC10, CACYBPP1, SMG1,
ITK, CBLIF, KCNV2, OGN, FXNP2, ZSCAN4, KCTD4, AMZ2P2, ZEB1, RNASEH2B, UBASH3B, SLC8A1, BLOC1S6, KASH5, EID3, USP37, MYRFL, ARHGDIB, PCDHGB2, MTCO1P29, UBE2V2P2, ZNF121, TRIM26BP, FSBP, MRPS31P2,
NRSN1, ANKFN1, TMSB15B, PTPN4, AIF1, SDHAP3, ELAVL4, ATAD2B, HNRNPMP1, PRH1, MMP21, ADAM28, HMGN1P15, DYDC1, C6orf163, FRG1KP, AEBP1, BIRC3, E2F3P2, ABI3, HMGN2P28, COL6A5, RPSAP16, RPL35AP23, HPS4,
ATG12P2, CCDC13, ARGFX, GPX7, ANGPT2, CUL1P1, WNT8B, KCTD19, TIGD1, BRCA2, TDRD9, CKM, SPNS3, MCF2, ZBTB1, PDCD1, ENO1P4, RPL34P22, CNKSR2, ASZ1, ZNF836, RPL29P25, XCL2, CYCSP2, SH3TC1,
NLGN4X, OR2L13, SLC25A15P3, SLC26A7, TCF7, RPS3AP6, PLN, FABP7P1, PDSS1P1, ZNF347, KLHDC1, ZNF354B, NDUFA5P11, RPL17P3, RAB39B, CPNE6, RHOH, TNRC6C, TG, PKDREJ, SLC46A2, SIT1, IKZF1, OR10A2, ADA,
H2AC18, SUMO2P8, CFAP54, RRN3P1, ANKRD20A2P, PRUNE2, MTCO1P8, PSMA2P1, MCM9, OR52I2, CBX5P1, ZFAND4, HNRNPRP1, AOX3P, TMEM131L, VPS13B, SLC25A3P2, TMEM65, GOLGA8VP, ZNF81, RPS4XP6, UGT2A1, ZNF577, FDX1P2, CTNNA3,
RGPD8, MGA, SMARCE1P1, IRAG2, EEF1A1P12, OMA1, OR2D3, LSM3P5, GJA6P, TAS2R40, ACOXL, RBM17P4, ZNF709, MTCO1P46, PMS2P11, OR52B5P, ADAM20P1, ZNF431, ZFAT, HMGN2P38, UBE2Q2P5Y, RPS3AP29, LRRC37B, ZNF430, OGFOD1P1,
DAB1, LRRC37A4P, LAX1, CD8A, IL16, PIGR, PCDHGB4, CENPUP2, CD2, MAB21L2, HMGN2P23, RBBP4P2, TMBIM7P, USP17L7, CHRNB2, TESPA1, USP17L6P, ELOCP33, KCNS1, VRK1, EXOC7P1, RAP1GDS1, COX6CP17, TEX21P, ZNF568,
FAM27D1, MTND2P40, RSPH10B, SLC36A2, RPL30P11, BMP2KL, MED13L, RPL34P34, TAS2R12P, ELMO1, TACR1, SPINK7, RPL35P3, NPM1P37, MTND1P32, PMS2P6, KCNIP4, H1-4, RANBP2, TNFRSF17, SUSD4, BOLA3P4, CD244, SETX, PZP,
HSPA8P20, CD40LG, OR52W1, TMPOP2, ADGRD2, FCRL5, ZNF738, RALGAPA1P1, ZNF705A, MINDY2, WDR7, TAS2R42, KRT18P63, NPM1P33, RPS26P52, IPCEF1, ACSBG2, QRSL1P1, KMT2A, HSPA8P8, PTP4A2, ZNF649, RPL31P60, GMFG, CD1B,
MTND5P15, ATP8A1, CYCSP29, BRI3P1, H2AC21, MTND5P32, NEB, SNRPFP1, PTPN7, EYS, HSPE1P28, XKR4, NPM1P29, DDX60, TMEFF1, PDE6C, CDCA4P1, FAM13B, RPS29P20, RAG1, BRWD1, NMD3P1, MTRF1LP1, ZNF33BP1, RTP4,
TEX9, RFPL4AP1, CR2, MTUS2, MTRNR2L6, KLF12, RAG2, BNIP3P9, GXYLT1P5, YWHAZP4, EI24P2, GCSHP3, CPA6, GNA15, RPS4XP14, TBCAP3, ERBIN, PRAMEF14, RPL34P21, COL6A4P2, ZNF124, MTND5P28, ATAD5, HTR5BP, UNGP1,
ANKDD1B, GVINP1, UBE2SP1, RPSAP38, RIC8B, NBPF17P, AKT3, DTX1, UPF3AP3, ELOA2, OR5B21, MTNR1B, RPL21P122, BCL2, CR1, ST13P15, PKP1, VN2R10P, AGGF1P1, SMG1P1, GRIK1, ZNF730, DNAH14, ARL5C, GKAP1,
TBC1D32, ZNF236, ADAM10, ALDH8A1, TOX, PIAS2, NENFP1, COX7BP2, ZNF726, PHKA1P1, ZNF705EP, PDLIM1P4, NDUFB9P1, GCNA, KRT18P37, OR1L4, ZNF382, SMC1B, ALMS1, THEMIS, LEF1, HMGB3P14, ICOS, ASS1P1, LY75-CD302,
NECAB1, KCNV1, ZNF90P1, TXK, AGBL3, GOLGA8S, PCDHGA2, GPRASP3P1, ASXL3, ZAP70, PPP1R26P1, RICTOR, RPS3P7, CEP164P1, MTND2P23, CD163, OR10AD1, PCDHGA5, EVI2B, IQCF1, ATP6V1G1P4, GJB7, LRRC37A9P, PIGFP2, ASB15,
GPR65, IGHV3-41, H3C14, RPL7P6, PSMD10P1, MBD5, HHIP, ST13P4, ATP1B1P1, DEFB122, RPS15AP12, GPR79P, SLC9C1, SLCO1A2, CST7, HTATSF1P2, TLR5, ZNF583, HIGD1AP17, BNIP3P24, VPS13C, MTND4P19, CPXM1, RPS20P4, CCSER2,
NSRP1P1, ZNF93, KMO, HOMER2P2, NTAN1P3, ELOVL4, PSMA6P2, WDPCP, H3C8, DDX60L, ZNF285BP, ICA1L, CYCSP11, TNN, HMGN2P7, DLEU7, RPS7P7, ANKRD26P4, SCLT1, RPL5P4, HMGB1P41, RCSD1, RBM15, QRSL1P3, TAS2R3,
OR9A2, HMGB3P6, AOX2P, CDCA4P4, EVPLL, CHP2, PTPN2P2, ESCO2, TM6SF1, CNTNAP3P5, ANKRD20A11P, PDC, LRRN3, CHI3L2, PHIP, ACTG1P22, LRRIQ4, ACBD7, AGO3, PDE6B, SHC4, FCF1P5, PRDX2P1, KPNA5, TPTE2,
IGHVIII-44, TAC4, ZNF887P, CD3D, USF1P1, CLNK, SERPINI2, ASPN, GLRX3P2, ALOX5AP, OMG, PCBP2P1, RPS27P23, GTF2IP11, PDIK1L, HSPA8P3, GABRB2, CENPP, CGAS, BMS1P2, UHRF2, ALOX12P1, NEDD1, MIPEPP1, NPM1P26,
RSPH10B2, RAB3C, ZNF528, GPR150, OR7E122P, EIF1AXP1, HLA-U, MORF4L1P5, RTL4, EEF1A1P10, MIPOL1, RPL21P65, POLHP1, SSX5, NPM1P49, CARNS1, GUSBP2, KMT5AP1, DPRXP1, MSI2, YPEL4, COX6B1P3, VDAC1P4, IGKC, TAS2R19,
ENPP7P8, FLG2, FAM204BP, CD28, CHRM5, PLCG2, ZNF596, OR2W2P, RAET1K, RPS6P8, HMGN2P8, WDR76, RPL7P21, ZNF805, EBLN2, PCNAP1, FDXACB1, KCNB1, H2AC7, RTTN, STK31, SGO2, CXCR4, ZNF658, ZNF137P,
CAPSL, ARHGEF6, CYP11B1, IQCB2P, KIAA1328, ZNF80, SMCO3, DOCK2, USP17L22, SLC14A2, LDC1P, H2AC16, SRMP2, CSH2, PA2G4P3, GALNT8, EEF1DP7, JTBP1, CAP2P1, ACTR3BP4, ABHD1, SHROOM2, HNRNPH1P1, PINLYP, MAP4K1,
PWWP2AP1, LCK, P2RX1, H3C3, PHB1P7, MPHOSPH9, TXNP6, NANOGP5, CHN2, RAD9B, TMEM45A, KIAA0586, TRAC, CD4, NXPE4, RIMBP3B, ZNF781, ST13P11, R3HDM2P1, MTCO3P19, OR11H4, TSEN15P2, KLF17P1, IGHV4-34, OR11M1P,
CTDSPL2, ZNF221, SEPTIN14P4, TAS2R39, TMA16P2, CD8B, H4C1, IFI16, FCF1P1, ZNF880, SMPD3, RBL1, DPYD, E2F2, LIPJ, H2BC5, ANKUB1, VPS13A, IGHV7-40, RPL13AP5, EEF1B2P7, MFSD1P1, SETP9, KCNJ13, TRBV6-5,
KRT18P59, SCOCP1, MORF4L1P4, BTG1P1, GUSBP4, PCSK5, PRH2, BNIP3P42, H4C4, ZC3HAV1L, ARHGAP30, OR2L8, CISD1P1, BNIP3P22, TPRKBP2, SLC2A3P2, RPS29P22, ABCB5, TSHZ3, ST8SIA4, RPL23AP67, HNRNPCP7, PON1, CARD11, ZNF573,
ETNK1, SLC25A14P1, FAM106A, TLR9, NCKAP1L, LINC00674, TAFA2, NACA2, EEF1A1P39, NPM1P19, ZNF426, DUTP1, MCHR1, NDUFAF4P1, RPL7P52, CHRNA6, FAM153CP, XKR5, OR1J1, DMGDH, GOLGA8UP, FXYD2, ALKAL2, RIMBP3C, ALK,
RPL30P13, ITGA4, ENSAP3, HMGB1P23, NIFKP6, HMGN2P27, KCNRG, ELOBP4, HMGN2P39, RPS3AP44, GCNT4, ZNF527, PMCHL1, ZNF491, RAPGEF5, NIPA2P4, GADL1, CD5, TRAV18, POU5F2, MYCBPAP, TRPV6, MTCO1P55, TNFAIP8, ATP9B,
USP50, VAV1, SETP21, BNIP3P18, ATP13A4, CD7, PMS2P9, GPS2P2, CDKAL1, GFI1, PIGHP1, CDK4P1, RPL7P25, EEF1A1P21, DNAJC19P5, CD1E, KRT8P34, GNAQP1, RPS23P6, CCDC38, SCAPER, LDHAL6CP, OR6W1P, H2BC4, HOXD12,
MTCO2P29, ZNF557, MTRNR2L8, SHANK1, ANKRD18CP, PUS7L, MTND2P2, TAGAP, RAB5CP1, SLAIN1, ANKRD20A4P, CCR9, TRBC2, SUB1P4, THAP12P7, OR13D3P, KIF24, ANKRD44, CCR12P, HMGB1P5, CA15P1, ZNF626, OR6L2P, INO80D, IGHV3-38,
ATF7IP, STARD6, H2BC17, ARHGAP19-SLIT1, DRC1, ZNF682, OR13C5, KIF21B, H2AC8, RPS4XP17, ZSCAN1, SCML2P2, RUFY3, CD1C, CMAHP, MAP3K7CL, H2AC10P, WDR49, ANTXRLP1, LRRC70, TRPC5, ERVFRD-1, SLC25A6P5, TAS2R38, RBM33,
DPY19L2P2, OR2L2, KBTBD11, GAS7, PLG, PTTG2, ZNF624, FNDC9, RPL36AP45, DPRXP3, RPS14P4, ZNF670-ZNF695, DCAF13P3, ANKRD20A3P, RPL30P2, GNG5P3, GPR18, MTMR7, CEP170P1, VDAC1P12, PABPC4L, H3C12, SAR1AP3, IGHV1-24, RASAL3,
NAP1L2, CD72, INSYN2A, CKLF-CMTM1, E2F6P4, PLGLA, PCNPP1, PHB1P12, GNRHR, ZDHHC15, NDUFAB1P1, PGPEP1L, ZNF644, RPL39P36, IGHV3-33-2, PCDHGA1, SNX29P1, UBE2D3P3, POGLUT2P1, H4C5, ANGPTL1, MTND4LP7, TAS2R63P, SUGT1P3, EDDM3CP,
EXOC4, GPR52, ANO5, EIF3EP1, LIPC, ARHGEF9, TAGLN2P1, ADAMTSL2, YES1P1, OR1F12P, SETP11, DOCK8, NLRP11, ASPA, KCNT2, BIN2, PGAM1P10, SCAF11, P2RY12, TFDP2, RTP5, OR10A4, TRBV8-2, CEP192, CCDC158,
MAP3K19, FCF1P8, ANAPC1P1, SLC2A3P4, FSCN1P1, TCEANC, USP34, SNX20, TCF12, TAS2R20, GLRA3, GPR151, PATE2, OR10A5, SHPRH, CFHR3, H1-6, CNTNAP3P1, RPS15AP11, MRPS21P3, PCDHGB9P, NDUFAF4P4, MTATP6P19, KLHL3, RUNDC3B,
ZNF683, RASA2, ZNF559, FAM106DP, H4C11, CDC42P4, PATE3, SNRPCP13, RIMKLBP2, PMCH, RPS3AP46, USP1, ARHGAP25, ZNF772, ANKAR, NPM1P40, HERC2P10, GXYLT1P4, NPM1P27, ZNF850, ZDHHC4P1, RFTN2, FGR, RP1L1, PRG4,
IKZF2, HNRNPA1P40, ZPBP, PGGT1B, ERCC6L2, KLHL32, ZNF506, CFL1P1, HDAC4, RPS3AP35, PRB1, OR52I1, CD6, SEPTIN7P1, KRT8P46, TIMM9P2, PIN4P1, BNIP3P17, RBPMSLP, RAD51AP1P1, H2BC8, SLC10A2, CTBP2P4, CD3E, OR7E126P,
PHF3, WAS, FNTAP2, GSX1, HSP90AB4P, DNM3, USP44, BCO2, H3C13, RPS15AP6, H2AC13, IL10, RPL4P6, RPL9P30, ECT2L, SFPQ, TPH1, USH2A, KLKP1, PPIP5K2, H3C15, COX7CP1, RBBP8P1, OR2AK2, ANKRD36B,
LAIR1, GGTLC3, GSG1, GRM7, BEND7P1, PABPC1P1, PHF20L1, TAF9BP2, CCNL2P1, FCAR, TLK2P1, MTHFD2L, MRPS10P2, PCDH9, SUMO2P1, EPM2A, PTCRA, IGHV3-43, COX5BP3, GOLGA5P1, TCF23, TAS2R8, CAMK4, PTPRC, MTCYBP32,
ST18, EML2, ARL4C, NIP7P3, LHFPL5, FAM24A, CYCSP34, PATE1, CKMT2, TCEA1P2, FGD5P1, PKD2L2, ZNF154, HNRNPA3P11, RRN3P3, UBE2Q2P10, GUSBP9, TPTE2P5, CRB1, FAM177A1P1, TRAV13-2, INSM2, BCHE, PTH, OLA1P3,
FAM217A, RSU1P2, TNPO1P1, ZNF69, OR2AG1, TAS2R31, CHCHD4P5, RTKN2, CNR2, ZNF284, TSPYL3, CXXC4, SLC25A15P5, ATP5MC2P3, ZNF962P, CHRNA2, RGSL1, SH2D1A, NUP210L, SMAD2, BNIP3P37, TMCO2, RESF1, KCNH8, CTXN2,
ZNF718, FRK, GJA1P1, SPAG16, TAS2R64P, BAALC, TPRG1, FLI1, PSMA6P4, ATP8A2, AJAP1, BRI3BPP1, SNX30, CEP152, PLEK, SP3, RPL7P45, PIN1P1, RPL21P110, H4C9, CCDC192, SPIB, LIN54, LY6G6E, EIF4E2P2,
SULT1C5P, RAB9B, IDO2, TRIM13, RGS17, OR7E94P, STAU2, FTLP8, GPR183, TIMM9P1, OR6A2, CD1D, UMODL1, SFR1P2, CCDC144BP, ZNF965P, UBAP1L, PTP4A1P6, POLR3DP1, KRT17P8, CACNA1C, GPATCH2L, CCDC33, ZNF717, PDE1B,
OR2W4P, KNOP1P4, HMGN1P36, TMPRSS11CP, UBE2CP1, HMGB1P44, CD247, BCL11B, JADE1, MTCYBP23, ARID1B, DNAH10, NDUFB4P1, LRRC37A15P, ST13P12, KIF27, HMGN2P25, VDAC2P2, PTAR1, GALNT17, APOL3, FRZB, RPS24P12, NPIPB8, IL4,
OR10T2, TRIM64B, H4C6, ZNF543, TSPAN2, EPHB6, TRIM60P18, GUCY1B1, LRRC14B, DEFB109B, CYP26C1, TRAT1, LARP4P, ROPN1B, IGHVIII-38-1, GRAP2, VN1R84P, ACRV1, ADGRF2P, XRN1, FTLP6, ZNF708, MTND3P23, DDX18P5, HTRA4,
SMCHD1, HCLS1, PCDHGB3, KRT8P29, PHEX, PLA2G7, RPL23AP20, STAG2, ANXA13, H4C13, CCDC14, SLC6A20, BNIP3P26, SYNE2, EIF2S2P2, KY, ZFP91-CNTF, FCMR, PROX2, ZNF480, H4C3, TGIF2P1, ZC2HC1B, MCCD1P2, RPL7P43,
GOLGA2P5, OR2L1P, ABCD2, H2AC15, TNFSF8, NPAT, CXCR3, REC114, AS3MT, NPM1P9, TRGC2, GPR174, KCNMB3, MRPL57P8, ZRANB3, CENPC, BNIP3P38, RPL21P123, KRT18P60, HMGB1P24, PPP5D1P, PDS5A, OSBPL9P4, OR2D2, RBPMS2P1,
ZNF582, VANGL1, CMTM1, PTGES3P2, DDC, PCDHGA12, FAM204CP, SETP14, RHOQP3, LTB, ANKRD62, ANKRD36, CAVIN4, MTHFD2P6, TACR2, TSPOAP1, ZNF829, PTPRT, TRPM7, FTH1P24, DICER1, FUBP1, TRGC1, SLAMF1, ZNF484,
LY75, RPS12P21, OFD1P17, CCR7, RGS22, ERVFRD-3, MRPL53P1, GOLM2P1, CNTLN, PLXNC1, PIK3R1, RPL5P34, TAS2R50, NDE1P2, TRGV3, MTBP, BHLHE23, WNT10A, ELOCP31, AKAP17BP, MYEF2, HMGN2P16, MSANTD3-TMEFF1, SETP6, FAM32BP,
EEF1A1P5, CD38, CEP85L, BLM, TMPRSS11A, DNM1P47, SNRPFP2, BNIP3P10, SMIM18, TAS2R14, LHFPL1, H4C8, H2BC9, APBB1IP, ZNF724, H2AC11, LETM1P2, PCDHGA8, NMNAT1P1, DDX39BP2, HMGN1P2, ITPR2, ADAM29, TRHR, CLEC2D,
OR7E21P, HLTF, ANGPTL7, DMTF1, BFSP2, HSPA8P1, ACTG2, APOBEC4, PGAM1P6, RBMX2P1, GPR21, DNAJC5B, ZNF107, SDHCP1, UBE2Q2P4Y, KLHL6, MYH11, HNRNPA1P45, PTENP1, REXO1L1P, OR4A49P, HMGN2P20, CCDC18, ACOT6, HTR2B,
SMARCE1P3, PKD1L3, FAM216B, MTCL1, PVRIG, MAGOH2P, HEATR4, TBC1D3K, NPIPB9, FLT3, UCP1, MCUB, DDHD1, HIGD1C, KATNAL2, GML, SERPINE3, BRS3, CT45A11P, DMC1, VIM2P, XPNPEP2, NEIL3, IQCF3, PCDHGB6,
ZNF699, PDCL3P5, MTCYBP28, DDX55P1, CWF19L2, FABP5P15, HSF5, DCP2, NANOGP2, MORF4L1P1, WDR93, C1QL3, USP17L18, KCTD9P5, RPL7P17, CEP83, KIF4CP, H1-5, ATP5PBP1, CD48, DPY19L1P2, RPL23AP30, DUXA, GNGT2, HYCC2,
PDS5B, XPOTP1, RYKP1, ZNF671, EIF1AXP2, CCDC138, HNRNPA3P9, KRT18P7, GSTA8P, TBL1XR1, OR2G1P, RPL7L1P3, RPL31P52, CD53, AMY2B, RGS1, KRT18P15, ETS1, POLK, LILRB5, KCNQ5, CNOT6L, EFCAB5, SLC9B1, AKNA,
EGLN3P1, PPP1R42, SMG1P6, LPXN, SGO1P1, METTL21C, AHCYP2, CYSLTR2, RPSAP13, TLX3, PARP4P3, DGKE, MYH15, SLC24A5, MRPL40P1, SETP17, CC2D2B, RPL34P26, CRIPTOP6, TLR3, LYST, CBX3P9, CCNB2P1, OMD, TRAV19,
THEM7P, BOLL, MMS22L, SPN, ZNF780B, MED12L, CLLU1, H2BC7, SUPT4H1P1, OTUD4P1, PLCL1, DDX3P1, SLF2, FANCD2OS, GCSAM, EIF2S2P5, MRPL51P2, PIPSL, OR1N2, LRRC66, CEP135, ZNF486, FOSL1P1, ZNF100, RPS3AP30,
ACTG1P3, OR5K2, FANCB, CD200R1L, SSX7, MTATP6P27, CEP70, ASB3, MAPK6P3, RPEP1, DUTP7, B3GALT2, COX4I1P2, SLIT1, MTMR8, IGHV7-34-1, STAP1, RPL23AP52, EFCAB13, PRELID3BP7, TIFA, H2AC14, PLGLB1, NDUFA3P1, CD160,
PHB1P19, RPS20P15, RPS3AP34, EIF5A2P1, ZFP28, ARHGAP11B, SNRPCP6, RPL39P26, POLN, LRRC7, CCDC7, DDX11L16, CENPF, GAPDHP37, H2BC11, GCNT7, RUFY2, KNOP1P2, NCR2, IFIT1P1, NDUFB4P5, ENPP7P11, CYP4F60P, GPR34, UTY,
IGHD, TENM1, QRICH2, GUCY1B2, FYTTD1P1, CEP295, RPS23P5, PTPRD, TAS2R15P, KRT8P39, ARPP21, RAD17P2, PTPN2P1, EEF1DP2, SDAD1P1, YWHAQP5, RPL7P1, PCDHGA3, EDAR, RPSAP41, PMFBP1, BCL2L15, TRAF3IP3, NDUFB1P2, RPL21P32,
PIK3CG, ZNF667, NDUFA5P2, TMEM212, RGS17P1, OR2AE1, GYS2, EEF1A1P3, SUMO1P4, H1-2, RPAP2, PSPC1P1, FLACC1, FRMD7, PTCHD3P2, ZNF75BP, LDHAP2, ZFP3, TAS2R7, SNRPGP12, SMC2, RPL5P18, ZFP82, WDR82P2, PRSS37,
TAF9BP1, TMEM232, RPS3AP32, SHMT1P1, KMT2C, EFL1P1, PCDHGA9, ANKRD62P1, NUCB2, MSANTD1, TMEM14EP, YIPF7, OR6V1, RPL7L1P12, ERAP2, MTF2, DSTNP1, DNAH6, HTN3, MTND1P9, FOXD4L5, PRB2, TPM3P7, CCSAP, TMPRSS11GP,
PTMAP1, HSBP1P1, SATB1, ZNF101, H2AC19, INSYN2B, SRD5A2, ALG1L3P, RRH, ZNF737, SEC63P1, CD300A, TRGV2, HNRNPA1P68, SLC38A6, HIF1AP1, CD3G, ACOT12, FAM228B, DYNAP, FNDC7, CYCSP38, MYB, NCAPG, PHC3,
HIGD1AP14, RPS3AP3, AKR1D1P1, HNRNPLP1, TRIM64FP, SRP68P3, ZNF407, PEX5L, HSPE1P18, DGKB, EIF4A2P2, EIF4BP5, E2F8, USP51, ZNF493, RPS20P10, NRROS, TET2, ODAD2P1, TRBV7-2, H2BW2, ABCA12, SCRG1, GALR1, HSPE1P11,
PHF14, IMPG2, RPL7AP65, PLEKHA8P1, H2AC12, STK33, RPL36AP33, CCDC62, LNPEP, SRSF10P1, SNX18P5, LYPLA1P2, VENTXP6, USP17L4, RPS15AP16, CSNK1A1P3, AK9, RAD23BP1, SKINT1L

Set: HPBALL
